Transcription factor: ASCL5 (achaete-scute family bHLH transcription factor 5)
Species: Homo sapiens
Database: ChEA3 tissue library, prostate
Content: genes co-expressed with the factor in samples of this tissue

Co-expressed genes (300):
CH17-13I23.3 LEFTY2 CIDEC C3orf80 OSTN BP-2171C21.2 CR1 FMO4 MAP1LC3C TPTE2P1 AC007272.3 OR56B4 WASHC2EP RSU1P3 RP11-464D20.2 GPAA1P2 PRG4 IGHVII-44-3 RP11-478C6.2 RPL23AP53 LINC02572 CD1E C3orf86P HLA-DRB6 IGSF22
TRIM17 RP11-260N14.1 RP11-365F18.3 HMGN2P35 HMGB1P35 BFSP2 RP11-397P13.6 RP11-168A11.4 RNF2P1 SEC16B CKS1BP7 GLUD1P3 TPTE2P6 ANKRD18DP RP1-131F15.2 RTP5 RPS21P4 ADH1C RP11-848G14.2 AGAP10P OR7E128P ADH1A GP9 RP11-727F15.14 RP11-241F15.1
NPR1 ADIPOQ HMGN2P38 RP11-274B21.13 RP11-495P10.10 MRPS6P2 RP11-353N4.5 MBL1P LINC02881 CNBD1 AC018804.6 VENTXP6 RP5-1173I20.1 RP11-74C1.2 CFAP99 RP5-1099D15.1 RNF175 PFN1P6 RP11-345I18.4 CD244 AC130709.1 RPL23AP58 TRIM26BP FGFBP2 ADH1B
SP140 ZMYND10 RPL23AP32 OR2C3 MBLAC1 BEND3P1 AC241585.1 GNLY RP11-481A20.10 PDE6C API5P2 OR2A4 RP11-747H12.7 KCNT2 AC005176.2 KRT8P33 RP11-453E17.3 HNRNPA1P53 HMGN2P30 CD48 OR52H2P FMO2 SVIL2P RP11-894J14.5 ACYP2
RP11-119F19.4 KCNIP2 FTCDNL1 TRGV8 RP11-65N13.6 AC108938.5 ZP3RP LDHAL6FP RP11-184J23.2 LRRC37A6P S100Z OR7E46P C1orf105 HSPA7 RP11-472I20.5 AGAP14P GUSBP4 HMGN2P27 CACNA2D3 TSTD3P RP11-50E11.2 AC019050.1 RP11-6L6.2 XXBAC-BPG32J3.20 RP11-134G8.6
PDE4DIPP4 RP11-206L10.8 RP4-725K1.1 RPS10P14 RP11-555K12.1 SHISA4 LRRC37A15P GPR146 RAB44 CHI3L1 TDH MS4A15 MFAP3L AC021106.1 OVCH2 AC109829.2 CCDC192 ENPP7P4 GHRL OR10AB1P RPL23AP34 RP11-641C17.2 OR2W3 PA2G4P4 OR7E126P
XCL2 RP11-613H2.1 KRTAP5-2 ANTXRL RP11-585F1.8 CADM3 ACMSD RP11-100G15.12 RPL23AP61 AC005255.3 AL137860.1 RP11-573D15.1 GLUD1P2 RP13-512J5.1 TRBV27 FCGR3B TRABD2B AC090958.5 AC006335.11 XAGE5 IFT70B CDH9 HCG22 CHRNB3 RP11-686G8.1
WASHC2FP PROK2 NUPR2 RP11-497H16.7 PRR13P2 RPL29P23 RPSAP36 RP11-177C12.1 ZNF847P FASLG AC090602.2 FAM151A R3HDML CD8B2 NT5C1B SSUH2 ENPP7P3 RP11-496H1.1 RP11-141C7.2 FCF1P7 RP11-231C14.6 RP11-404P21.9 PTCHD3P1 XCL1 PRSS44P
RP11-1223D19.1 MTATP8P1 HLX RP11-401E9.3 BEND3P3 PPP1R2 PRSS42P STPG2 FCGR2C RPL23AP1 RRM2P2 KRT18P12 HCG9P5 RP11-671E7.1 RP11-702H23.2 CR1L GPBAR1 CTD-2012J19.2 GRIP2 RNF186 CALHM6 ROPN1L ATE1OSP TRGV2 CD8B
RP11-541M12.3 RP11-379B18.1 C4orf50 TNFSF4 NCF2 HOXA6 CYP11A1 AADACP1 RASA4DP RP11-456P18.2 OR51C4P ANTXRLP1 RP11-95I19.1 BMS1P17 BMS1P3 ANKRD30BP3 FOXD3 C3orf38 OR5E1P OR52V1P SLC22A16 CTC-250P20.2 FAM91A3P ARHGAP30 MTLN
RP11-235D19.4 IGKV1OR10-1 AC090804.1 RP11-128B16.5 DEFB109A AC090958.1 RP11-113C12.4 EPHB1 RP11-727A23.1 RBBP4P2 RP4-640E24.1 RP1-223H12.5 XXBAC-BPG181B23.6 RP11-763B22.3 GCA RP11-508N22.9 MARCHF11 AC009948.7 RP11-434D12.1 IL2RA SLAMF1 TZMP1 RP11-309L24.4 CHST13 MISFA
RP11-262H14.11 RP11-820K3.3 FAM86HP MRPL35P3 NPHP3-ACAD11 ZNF670 AC007969.5 RP11-266K4.1 RP11-104G3.2 KLHL32 DPT RP11-366M4.15 CATIP KRT8P47 PLGLB2 ACBD6 BGLAP RP11-301M17.1 RP11-98L12.2 PZP2P SAPCD1 FREY1 KIF28P CRHBP HCG27
